calcium export from the mitochondrion
Rattus norvegicus, Gene Ontology annotations

A process in which a calcium ion (Ca2+) is transported out of the mitochondrial matrix, and into the cytosol.

Identifier: GO:0099093
Synonyms: calcium ion transmembrane export from mitochondrion; mitochondrial calcium release
Parent terms: is a mitochondrial calcium ion transmembrane transport; is a release of sequestered calcium ion into cytosol
Aspect: biological process
Evidence codes: IBA biological aspect of ancestor; IDA direct assay; IEA electronic annotation; ISO sequence orthology; ISS sequence or structural similarity

Genes annotated directly (4):
- Ghitm (growth hormone inducible transmembrane protein): involved in, ISS; IBA; ISO
- Letm1 (leucine zipper and EF-hand containing transmembrane protein 1): involved in, ISS; IEA; ISO
- Slc8b1 (solute carrier family 8 member B1): involved in, IDA PMID:40931067; ISS; IBA; IEA; 1 more
- Tmem65 (transmembrane protein 65): involved in, ISO
